GO term: inner ear morphogenesis
Species: Danio rerio
Database: Gene Ontology annotations
Description: The process in which the anatomical structures of the inner ear are generated and organized. The inner ear is the structure in vertebrates that contains the organs of balance and hearing. It consists of soft hollow sensory structures (the membranous labyrinth) containing fluid (endolymph) surrounded by fluid (perilymph) and encased in a bony cavity (the bony labyrinth). It consists of two chambers, the sacculus and utriculus, from which arise the cochlea and semicircular canals respectively.
Identifier: GO:0042472
Parent terms: is a embryonic morphogenesis; part of ear morphogenesis; part of inner ear development
Child terms with annotated genes: auditory receptor cell morphogenesis (8); otolith morphogenesis (28); semicircular canal morphogenesis (13); otic vesicle morphogenesis (23)
Aspect: biological process
Evidence codes: IBA biological aspect of ancestor; IEP expression pattern; IGI genetic interaction; IMP mutant phenotype

Genes annotated directly (16):
- lmx1bb (LIM homeobox transcription factor 1, beta b): acts upstream of or within, IMP PMID:17574823; IMP PMID:23052906
- pi4kb (phosphatidylinositol 4-kinase, catalytic, beta): acts upstream of or within, IMP PMID:33358777
- myo6a (myosin VIa): involved in, IBA
- phf8 (PHD finger protein 8): acts upstream of or within, IMP PMID:33330448
- fgf3 (fibroblast growth factor 3): acts upstream of or within, IMP PMID:15228953
- smo (smoothened, frizzled class receptor): acts upstream of or within, IMP PMID:17574823
- irx1a (iroquois homeobox 1a): acts upstream of or within, IMP PMID:15497138
- tmc2b (transmembrane channel-like 2b): involved in, IEP PMID:25114259
- myo6b (myosin VIb): involved in, IBA
- chd7 (chromodomain helicase DNA binding protein 7): acts upstream of or within, IMP PMID:22363697 | involved in, IBA
- otx1 (orthodenticle homeobox 1): acts upstream of or within, IMP PMID:16510503
- slc12a2 (solute carrier family 12 member 2): acts upstream of or within, IMP PMID:19633174
- otop1 (otopetrin 1): acts upstream of or within, IMP PMID:15480759
- hmx3a (H6 family homeobox 3a): acts upstream of or within, IGI with ZFIN:ZDB-MRPHLNO-100602-1, ZFIN:ZDB-MRPHLNO-100602-2 PMID:20043901; IMP PMID:31022185
- hmx2 (H6 family homeobox 2): acts upstream of or within, IGI with ZFIN:ZDB-MRPHLNO-100602-1, ZFIN:ZDB-MRPHLNO-100602-2 PMID:20043901
- jag1b (jagged canonical Notch ligand 1b): acts upstream of or within, IMP PMID:17574823; IMP PMID:23052906

Further genes annotated to more specific terms (58):
- abcb6a (ATP binding cassette subfamily B member 6 (LAN blood group) a)
- cdh2 (cadherin 2, type 1, N-cadherin (neuronal))
- cep290 (centrosomal protein 290)
- chrd (chordin)
- cldn7b (claudin 7b)
- clrn2 (clarin 2)
- crbn (cereblon)
- cul4a (cullin 4A)
- daw1 (dynein assembly factor with WD repeats 1)
- dcdc2b (doublecortin domain containing 2B)
- dlx3b (distal-less homeobox 3b)
- dlx4b (distal-less homeobox 4b)
- drc4 (dynein regulatory complex subunit 4)
- epcam (epithelial cell adhesion molecule)
- esrrgb (estrogen related receptor gamma b)
- fgf8a (fibroblast growth factor 8a)
- foxj1b (forkhead box J1b)
- fsta (follistatin a)
- gata3 (GATA binding protein 3)
- grxcr1a (glutaredoxin and cysteine rich domain containing 1 a)
- hnf1ba (HNF1 homeobox Ba)
- igf1ra (insulin like growth factor 1a receptor)
- igf1rb (insulin like growth factor 1b receptor)
- kcng4b (potassium voltage-gated channel modifier subfamily G member 4b)
- lmo4la (LIM domain only 4-like a)
- lrp5 (low density lipoprotein receptor-related protein 5)
- lrrc23 (leucine rich repeat containing 23)
- msx1b (muscle segment homeobox 1b)
- msx2b (muscle segment homeobox 2b)
- msx3 (muscle segment homeobox 3)
- nbl1 (NBL1, DAN family BMP antagonist)
- nfe2 (nuclear factor, erythroid 2)
- npc1 (Niemann-Pick disease, type C1)
- npc2.1 (NPC intracellular cholesterol transporter 2, tandem duplicate 1)
- odad4 (outer dynein arm docking complex subunit 4)
- otog (otogelin)
- otogl (otogelin-like)
- pacsin1b (protein kinase C and casein kinase substrate in neurons 1b)
- pax8 (paired box 8)
- pdzd7b (PDZ domain containing 7b)
- pks1 (polyketide synthase 1)
- psmc3 (proteasome 26S subunit, ATPase 3)
- sharpin (SHANK-associated RH domain interacting protein)
- shrprbck1r (sharpin and rbck1 related)
- slc26a2 (solute carrier family 26 member 2)
- slc44a4 (solute carrier family 44 member 4)
- smad5 (SMAD family member 5)
- sox3 (SRY-box transcription factor 3)
- sox9a (SRY-box transcription factor 9a)
- stm (starmaker)
- tbx1 (T-box transcription factor 1)
- tfap2a (transcription factor AP-2 alpha)
- ttc36 (tetratricopeptide repeat domain 36)
- ttc39c (tetratricopeptide repeat domain 39C)
- ttc4 (tetratricopeptide repeat domain 4)
- ush1c (Usher syndrome 1C)
- ush1ga (Usher syndrome 1Ga (autosomal recessive))
- wwc1 (WW and C2 domain containing 1)
